Organism: Homo sapiens
Source: miEAA, MNDR precursor

microRNAs (11):
- hsa-mir-100
- hsa-mir-141
- hsa-mir-182
- hsa-mir-200a
- hsa-mir-200b
- hsa-mir-200c
- hsa-mir-29b-1
- hsa-mir-29b-2
- hsa-mir-335
- hsa-mir-429
- hsa-mir-99a

microRNA set: Mesenchymal cell neoplasm
